Cell type: Myeloid cell, Skin, Metastatic melanoma
Species: Mus musculus
Database: CellMarker 2.0
Cell Ontology: CL:0000763
Papers: Heme catabolism by tumor-associated macrophages controls metastasis formation. Nature immunology 2021 (PMID 33903766)
Tissue: Skin
Condition: Metastatic melanoma

Marker genes (3):
- Itgam (integrin alpha M): experiment (PMID 33903766)
- Itgax (integrin alpha X): experiment (PMID 33903766)
- Ly6c1 (lymphocyte antigen 6 family member C1): experiment (PMID 33903766)
